# TCF24 (transcription factor 24)

Organism: Homo sapiens
Source: ChEA3 tissue library, innate immunity
Content: genes co-expressed with the factor in samples of this tissue

Co-expressed genes (300):
UBTFL3, GARIN1B, C17orf78, CHIAP3, RP4-654C18.1, BRS3, OR7E121P, KRT38, KRT25, MIPEPP1, TRAJ57, XXBAC-B476C20.11, TSPY9, NDUFS5P2, TSPY1, TRAJ30, TRAJ59, RP11-247I13.6, HAUS6P2, TRAJ36, TRAJ14, RP11-1O2.2, KLK9, TRAJ16, RP11-462H3.2,
TSPY2, RP11-307F22.2, TRAJ13, TRAJ54, SNRPCP10, LINC02694, TRAV41, RP4-725G10.4, BCL2L12P1, TRAJ56, TRAJ61, TRAJ58, PDIA3P2, OR7E15P, RP5-854E16.2, CIB4, TSEN15P1, IL21, ELL2P2, CTD-2200P10.1, LRRC72, ANKRD30BP1, NUP210P3, TIMM9P1, CTD-2302E22.5,
PSKH2, SLFN14, TRBJ2-5, LSP1P2, KRT85, RP11-564D11.3, IGFL1P1, CTB-31N19.4, DYNLL1P2, DRD5, RP11-810D13.1, RPS27AP3, SHISAL2B, RP11-576N17.3, TRBV12-3, RARS1P1, RP11-492C2.1, NDUFAF4P3, SNRPGP15, CRYBB2, RP11-445N18.3, HSFX2, TRAJ40, TRAV36DV7, RP11-326E7.1,
TRAJ23, RP1-39G22.4, RPS5P2, FAM197Y3, H2AB2, RP11-51F16.9, PLA2G12AP1, TBC1D3P5, CHCHD4P4, SUGT1P1, GNL3LP1, SPATA22, MTND1P20, CD6, THEM5, AC096664.1, RP11-350G24.2, RRM2P3, OR3A1, RP11-467H10.1, XXBAC-B562F10.12, ZMYND19P1, RP11-341N2.5, NPM1P42, CTD-2515H24.1,
HMGB3P32, DUX4L35, GLP2R, WDR88, CLCNKB, GARIN3, AC073264.10, RPL5P35, RP3-468K18.5, GGTLC5P, GSTO3P, CCDC175, RP3-354N19.3, ARMC12, SLC13A1, SLC68A2P, RPS17P5, RP11-174N3.4, RP11-585F1.6, ADAM20P1, RP11-290L1.4, TEDC2, SVIL2P, RP5-1065J22.4, RRM2,
CAVIN3, SLC5A9, DDC, VPS35P1, SYT8, BAGE2, CTD-2318O12.1, HMGN2P21, PPIAL4A, RP11-214N16.2, RP11-124L9.6, NDC80, ASF1B, RP11-266L9.4, RP6-159A1.2, CD2, NT5DC1, COX20P2, HELLS, HSF2BP, RP1-272E8.1, RP11-34P13.16, PCNA, RP11-690G19.4, RP13-228J13.5,
KIF23, RP11-42D20.1, RP11-220D10.1, CYP3A4, RPS27P23, TAF5, AGBL2, CACNG3, FDXR, AC002310.17, RP11-77K12.7, GGT4P, IGFL2, RP11-23J9.7, SSPOP, TRBJ1-5, TCF19, UBASH3A, AL161905.1, NCAPH2, CCR4, CD40LG, PRKAB1, RPL8P2, CDC25C,
AC091493.1, ASPG, RP5-827C21.1, CDC45, FRG1KP, PGAP2, RP11-551L14.7, AC007000.10, RP11-587D21.1, SDCBP2, EEF1GP2, PDC, KIF18B, ABCC12, POLA1, RPL18AP7, EVC2, CTD-2248H3.1, MSH2, ADH6, MSH5-SAPCD1, EXO1, ARHGEF39, ZNF311, TRBV20-1,
EIF3LP1, CHRNA5, TMEM106C, RP11-615J4.4, HMGB1P1, TNFRSF10B, ATP13A5, AC068279.3, RPL24P8, RPL23AP77, NPM1P5, RP11-598P20.3, RP11-467L13.4, RHNO1, DTYMK, APOBEC3H, NRN1L, RP11-798G7.4, HJURP, CAPN14, DASS-161H22.6, RP13-258O15.1, TFF2, DDX12P, RP11-995C19.2,
CCNF, RSU1P2, CKS1B, SPIN2A, MEIG1, MISFA, MAL, NANOGNB, PRSS53, TMOD4, RP4-742C19.12, TRAJ60, FBF1, USP30, FBXO43, NUSAP1, CCDC28A-AS1, RASGRF2, CTC-421K24.1, F8, CCT5P2, LRRC74BNL, UBR7, ARHGAP19-SLIT1, AC073072.7,
RP11-267J23.4, CTC-451P13.1, MAP2K4P1, CASP2, TAGLN2P1, CTC-232H10.1, CDKN3, TYMS, PIK3C2G, BARD1, KRT18P7, BOLA2P2, DASS-23B5.1, NBPF6, RPL30P4, LIG1, FANCI, RGPD3, FTH1P22, TP63, TNFRSF18, H3C12, ZBED8, RP11-15H20.8, RFC3,
RP11-302B13.5, CDCA7, DDX53, LIN52, RP11-759F5.1, RP11-400K9.1, PLK4, RP11-424C20.2, TEDDM1, FAUP1, RACGAP1, KBTBD4, WDR53, RP11-22B23.2, ZNF786, RPS9P1, PIGU, KIAA0319, CLUL1, CYP4F62P, DIAPH3, CYP21A1P, RFC4, PHB1P9, PCLAF
